Organism: Bos taurus
Source: Gene Ontology annotations
Aspect: biological process
Evidence codes: IEA electronic annotation

Genes annotated directly (1):
- PJVK (pejvakin): involved in, IEA

GO term: programmed cell death in response to reactive oxygen species
Cell death resulting from activation of endogenous cellular processes and occurring as a result of a reactive oxygen species stimulus. Reactive oxygen species include singlet oxygen, superoxide, and oxygen free radicals.
Identifier: GO:0097468
Synonyms: PCD in response to reactive oxygen species; reactive oxygen species-mediated PCD; reactive oxygen species-mediated programmed cell death
Parent terms: is a programmed cell death; part of cellular response to reactive oxygen species
